GO term: negative regulation of mesenchymal cell apoptotic process involved in metanephros development
Species: Mus musculus
Database: Gene Ontology annotations
Description: Any process that stops, prevents or reduces the frequency, rate or extent of mesenchymal cell apoptotic process involved in metanephros development.
Identifier: GO:1900212
Synonyms: down regulation of mesenchymal cell apoptosis involved in metanephros development; down-regulation of mesenchymal cell apoptosis involved in metanephros development; downregulation of mesenchymal cell apoptosis involved in metanephros development
Parent terms: is a negative regulation of apoptotic process involved in development; is a negative regulation of mesenchymal cell apoptotic process
Regulates: negatively regulates mesenchymal cell apoptotic process involved in metanephros development
Aspect: biological process
Evidence codes: IMP mutant phenotype

Genes annotated directly (2):
- Hnf1b (HNF1 homeobox B): acts upstream of or within, IMP (negatively regulates mesenchymal cell apoptotic process involved in metanephros development) PMID:20040500
- Wt1 (WT1 transcription factor): acts upstream of or within, IMP (negatively regulates mesenchymal cell apoptotic process involved in metanephros development) PMID:8395349
